microRNA set: Cajal body (GO:0015030)
Species: Mus musculus
Database: miEAA, GO Annotations indirect mature

microRNAs (80):
mmu-miR-105 mmu-miR-1192 mmu-miR-1195 mmu-miR-1199-5p mmu-miR-128-3p mmu-miR-129-1-3p mmu-miR-129-2-3p mmu-miR-129-5p mmu-miR-136-5p mmu-miR-139-5p mmu-miR-149-5p mmu-miR-150-5p mmu-miR-15a-5p mmu-miR-17-5p mmu-miR-1892 mmu-miR-1896 mmu-miR-190a-5p mmu-miR-1967 mmu-miR-1971 mmu-miR-1981-5p mmu-miR-19b-3p mmu-miR-1b-5p mmu-miR-26a-5p mmu-miR-290a-5p mmu-miR-291a-3p
mmu-miR-292a-5p mmu-miR-294-3p mmu-miR-295-3p mmu-miR-297b-3p mmu-miR-298-5p mmu-miR-301b-3p mmu-miR-302a-3p mmu-miR-302b-3p mmu-miR-302d-3p mmu-miR-3066-5p mmu-miR-3087-3p mmu-miR-3089-5p mmu-miR-30a-5p mmu-miR-30b-5p mmu-miR-30c-5p mmu-miR-30d-5p mmu-miR-30e-5p mmu-miR-3110-5p mmu-miR-324-3p mmu-miR-335-3p mmu-miR-335-5p mmu-miR-340-5p mmu-miR-3470b mmu-miR-362-5p mmu-miR-378a-3p
mmu-miR-384-5p mmu-miR-3961 mmu-miR-434-3p mmu-miR-453 mmu-miR-466a-3p mmu-miR-466b-3p mmu-miR-466c-3p mmu-miR-466d-3p mmu-miR-466e-3p mmu-miR-466m-3p mmu-miR-466n-3p mmu-miR-466o-3p mmu-miR-466p-3p mmu-miR-467g mmu-miR-495-3p mmu-miR-501-5p mmu-miR-5101 mmu-miR-5113 mmu-miR-5120 mmu-miR-5125 mmu-miR-5127 mmu-miR-5135 mmu-miR-532-3p mmu-miR-532-5p mmu-miR-541-5p
mmu-miR-709 mmu-miR-758-3p mmu-miR-7b-5p mmu-miR-804 mmu-miR-9-5p
